Phenotype: abnormal female reproductive system morphology
Species: Mus musculus
Database: Mouse Genome Informatics, Mammalian Phenotype annotations of single-gene genotypes
Description: any structural anomaly of the organs associated with producing offspring in the sex that bears the offspring
Identifier: MP:0001119
Synonyms: abnormal female reproductive anatomy morphology
Parent terms: is a abnormal reproductive system morphology
Child terms with annotated genes: abnormal female genitalia morphology (762)
Further genes annotated only to more specific terms: 722

Genes whose perturbation gives this phenotype (43):
- Acsl4 (acyl-CoA synthetase long-chain family member 4): Acsl4<tm1Tty>/Acsl4<+> PMID:11409893
- Ar (androgen receptor): Ar<Tfm>/Y PMID:5452809
- Arid5b (AT-rich interaction domain 5B): Arid5b<tm1Pjh>/Arid5b<tm1Pjh> PMID:11483573
- Atm (ataxia telangiectasia mutated): Atm<tm1Awb>/Atm<tm1Awb> PMID:8689683
- Camk4 (calcium/calmodulin-dependent protein kinase IV): Camk4<tm1Arm>/Camk4<tm1Arm> PMID:11108293
- Cdk2 (cyclin dependent kinase 2): Cdk2<tm1Sgo>/Cdk2<tm1Sgo> PMID:12923533
- Cdk4 (cyclin dependent kinase 4): Cdk4<tm1Kiyo>/Cdk4<tm1Kiyo> PMID:10490638; Cdk4<tm1Bbd>/Cdk4<tm1Bbd> PMID:10319860
- Cdkn1c (cyclin dependent kinase inhibitor 1C): Cdkn1c<tm1Kat>/Cdkn1c<tm1Kat> PMID:10731669
- Cenpb (centromere protein B): Cenpb<tm1Khac>/Cenpb<tm1Khac> PMID:10645947
- Fancl (Fanconi anemia, complementation group L): Fancl<gcd>/Fancl<gcd> PMID:1924340
- Gata5 (GATA binding protein 5): Gata5<tm1Eno>/Gata5<tm1Eno> PMID:10866681; Gata5<tm1Eem>/Gata5<tm1Eem> PMID:19889636
- Gnrh1 (gonadotropin releasing hormone 1): Gnrh1<hpg>/Gnrh1<hpg> PMID:198666
- Gnrhr (gonadotropin releasing hormone receptor): Gnrhr<hh>/Gnrhr<hh> PMID:15625238
- Hoxa (homeobox A cluster): Hoxa<tm1.1Ssp>/Hoxa<tm1.1Ssp> PMID:23760953
- jg (jagged tail): jg/jg
- Kiss1 (KiSS-1 metastasis-suppressor): Kiss1<tm1Coll>/Kiss1<tm1Coll> PMID:17563351; Kiss1<tm1Rla>/Kiss1<tm1Rla> PMID:17595229
- Kiss1r (KISS1 receptor): Kiss1r<tm1Gstn>/Kiss1r<tm1Gstn> PMID:14652023; Kiss1r<tm1Rla>/Kiss1r<tm1Rla> PMID:17595229; Kiss1r<tm1.1Lex>/Kiss1r<tm1.1Lex> PMID:22067321
- Kit (Kit proto-oncogene receptor tyrosine kinase): Kit<tm1Alf>/Kit<+> PMID:11226047
- Lats1 (large tumor suppressor): Lats1<tm1Tx>/Lats1<tm1Tx> PMID:9988269
- Lepr (leptin receptor): Lepr<db>/Lepr<db> PMID:12594516; Lepr<db>/Lepr<db> PMID:20068132; Lepr<tm4Mgmj>/Lepr<tm4Mgmj> PMID:20068132
- Lfng (LFNG O-fucosylpeptide 3-beta-N-acetylglucosaminyltransferase): Lfng<tm1Rjo>/Lfng<tm1Rjo> PMID:15659488
- Lhb (luteinizing hormone beta): Lhb<tm1Kmr>/Lhb<tm1Kmr> PMID:15569941
- Lhcgr (luteinizing hormone/choriogonadotropin receptor): Lhcgr<tm1Hht>/Lhcgr<tm1Hht> PMID:11145748; Lhcgr<tm1Zmlei>/Lhcgr<tm1Zmlei> PMID:11145749
- Lhfpl2 (lipoma HMGIC fusion partner-like 2): Lhfpl2<vgim>/Lhfpl2<vgim> PMID:26964900
- Lhx1 (LIM homeobox protein 1): Lhx1<tm1Bhr>/Lhx1<tm1Tmj> PMID:15930111
- Lhx9 (LIM homeobox protein 9): Lhx9<tm1Lmgd>/Lhx9<tm1Lmgd> PMID:10706291
- Ncoa1 (nuclear receptor coactivator 1): Ncoa1<tm1Bwo>/Ncoa1<tm1Bwo> PMID:9506940
- Npc1 (NPC intracellular cholesterol transporter 1): Npc1<m1N>/Npc1<m1N> PMID:15105438
- Pgr (progesterone receptor): Pgr<tm1Lyd>/Pgr<tm1Lyd> PMID:12403837; Pgr<tm3(rtTA2S*M2)Lyd>/Pgr<tm3(rtTA2S*M2)Lyd> PMID:17941046
- Prokr2 (prokineticin receptor 2): Prokr2<tm1Api>/Prokr2<tm1Api> PMID:16537498
- Pth2 (parathyroid hormone 2): Pth2<tm1Vlcg>/Pth2<tm1Vlcg> PMID:18483145
- Pxmp2 (peroxisomal membrane protein 2): Pxmp2<tm1Jkh>/Pxmp2<tm1Jkh> PMID:19352492
- Rad51c (RAD51 paralog C): Rad51c<tm1Sks>/Rad51c<tm1.1Sks> PMID:17312021
- Rec8 (REC8 meiotic recombination protein): Rec8<tm1Mjm>/Rec8<tm1Mjm> PMID:15935783
- Rxfp1 (relaxin/insulin-like family peptide receptor 1): Rxfp1<tm1Jgo>/Rxfp1<tm1Jgo> PMID:14701741
- Safb (scaffold attachment factor B): Safb<tm1So>/Safb<tm1So> PMID:15798188
- sho (shorthead): sho/sho PMID:13893329
- Sox3 (SRY (sex determining region Y)-box 3): Sox3<tm1.1Lja>/Sox3<tm1.1Lja> PMID:14585968
- Spo11 (SPO11 initiator of meiotic double stranded breaks): Spo11<tm1Rdco>/Spo11<tm1Rdco> PMID:11106738
- Sycp1 (synaptonemal complex protein 1): Sycp1<tm1Aps>/Sycp1<tm1Aps> PMID:15937223
- Tbx3 (T-box 3): Tbx3<tm1Pa>/Tbx3<+> PMID:12668638
- Trp63 (transformation related protein 63): Trp63<tm1Fmc>/Trp63<tm1Fmc> PMID:12368184; Trp63<tm1Fmc>/Trp63<+> PMID:12368184
- Vdr (vitamin D (1,25-dihydroxyvitamin D3) receptor): Vdr<tm1Ska>/Vdr<tm1Ska> PMID:9241280
